# MP:0005426 tachypnea

Organism: Mus musculus
Source: Enrichr library MGI Mammalian Phenotype 2017
Set type: genes associated with a phenotype

Genes (10):
Mecp2, Braf, Adgrf5, Dnm1l, Foxd1, Ilf3, Lmna, Flnb, Chd2, Tpp1
